PAQR9 (Homo sapiens): relations recorded in MSigDB transcription factor motif sets

PAQR9 has its expression controlled by CEBPG; E4F1; FOXF2; FOXJ1; FOXO4; HNF1A; LEF1; NKX2-1; POU6F1; PRRX2; SP1; TCF3; VSX1; ZEB1.